GO term: development of primary male sexual characteristics
Species: Danio rerio
Database: Gene Ontology annotations
Description: The process whose specific outcome is the progression of the primary male sexual characteristics over time, from their formation to the mature structures. The primary male sexual characteristics are the testes, and they develop in response to sex hormone secretion.
Identifier: GO:0046546
Parent terms: is a development of primary sexual characteristics; part of male sex differentiation
Child terms with annotated genes: male gonad development (3)
Aspect: biological process
Evidence codes: ISS sequence or structural similarity

Genes annotated directly (1):
- lhfpl2a (LHFPL tetraspan subfamily member 2a): involved in, ISS

Further genes annotated to more specific terms (3):
tcf21, cyp11c1, dmrt1
